PMC3526356-supp Jem.20121387 JEM 20121387 sm.pdf-30-MAK MAK
Homo sapiens, Enrichr library Rummagene kinases

Study: PMC3526356
Set type: gene sets mined from supplementary tables of open-access papers
Resource: https://rummagene.com/

Genes (48):
MAL2, MALL, MAN2B2, MANEA, MAP3K10, MAP3K14, MAP4K3, MAP9, MARCHF6, MARCHF7, MASTL, MBD2, MBNL2, MBNL3, MBTD1, MCFD2, MCM8, MCTP2, MED12L, MED13L, MEF2A, MEGF10, MEIS1, MEST, METAP2,
METTL8, METTL9, MEX3B, MEX3C, MFAP3, MGAT2, MGP, MIER1, MIER3, MITF, MMAA, MMD, MMP16, MMS22L, MOB4, MOCS2, MORC3, MPEG1, MPHOSPH9, MPP7, MRC1, PALS1, SLC25A53
